CEP170B
Homo sapiens, miEAA, NPInter mature

microRNAs (2):
- hsa-miR-149-3p
- hsa-miR-25-3p
